kidney angiomyolipoma
Xenopus laevis, Alliance of Genome Resources disease annotations

Identifier: DOID:8411
Synonyms: angiomyolipoma of kidney; renal angiomyolipoma
Parent terms: is a kidney benign neoplasm; is a angiomyolipoma
Evidence codes: IEA electronic annotation

Associated genes (1):
- mtor.L (mechanistic target of rapamycin kinase L homeolog): implicated via orthology, IEA based on MTOR (Hsa)
